GO Biological Process Annotations 2025
Organism: Homo sapiens
Source: Harmonizome
curated annotations of genes with biological processes

## isoleucine catabolic process
The chemical reactions and pathways resulting in the breakdown of isoleucine, (2R*,3R*)-2-amino-3-methylpentanoic acid. (Gene Ontology, GO_0006550)
Genes: ACADSB, HSD17B10, SOAT1

## DNA strand displacement
Genes: RTEL1

## regulation of oocyte development
Any process that modulates the rate or extent of the process whose specific outcome is the progression of an oocyte over time, from initial commitment of the cell to its specific fate, to the fully functional differentiated cell. (Gene Ontology, GO_0060281)
Genes: IGF1

## renal protein absorption
A renal system process in which proteins are taken up from the collecting ducts, glomerulus and proximal and distal loops of the nephron. In non-mammalian species, absorption may occur in related structures (e.g. protein absorption is observed in nephrocytes in Drosophila, see PMID:23264686). (Gene Ontology, GO_0097017)
Genes: GSN

## bone maturation
A developmental process, independent of morphogenetic (shape) change, that is required for bone to attain its fully functional state. (Gene Ontology, GO_0070977)
Genes: FGFR3, GH1, MBTPS2

## diadenosine tetraphosphate metabolic process
The chemical reactions and pathways involving diadenosine tetraphosphate, a derivative of the nucleoside adenosine with four phosphate groups attached. (Gene Ontology, GO_0015965)
Genes: GARS1, KARS1

## lateral motor column neuron migration
The orderly movement of a lateral motor column neuron from one site to another. A lateral motor column neuron is a motor neuron that is generated only on limb levels and send axons into the limb mesenchyme. (Gene Ontology, GO_0097477)
Genes: LHX1

## response to ammonium ion
Any process that results in a change in state or activity of a cell or an organism (in terms of movement, secretion, enzyme production, gene expression, etc.) as a result of an ammonium ion stimulus. (Gene Ontology, GO_0060359)
Genes: PM20D1

## deoxyribonucleoside catabolic process
The chemical reactions and pathways resulting in the breakdown of any one of a family of organic molecules consisting of a purine or pyrimidine base covalently bonded to a sugar deoxyribose (a deoxyribonucleoside). (Gene Ontology, GO_0046121)
Genes: DERA

## somatic stem cell division
The self-renewing division of a somatic stem cell, a stem cell that can give rise to cell types of the body other than those of the germ-line. (Gene Ontology, GO_0048103)
Genes: CDKN2A, POFUT3, TGFB2, ZFP36L2

## helper T cell extravasation
The migration of a helper T cell from the blood vessels into the surrounding tissue. A helper T-cell is an effector T cell that provides help in the form of secreted cytokines to other immune cells. (Gene Ontology, GO_0035684)
Genes: CCL2

## cellular response to vitamin
Any process that results in a change in state or activity of a cell (in terms of movement, secretion, enzyme production, gene expression, etc.) as a result of a vitamin stimulus. (Gene Ontology, GO_0071295)
Genes: FES, FOLR2, GAS6, POSTN, SFRP1

## choline catabolic process
The chemical reactions and pathways resulting in the breakdown of choline (2-hydroxyethyltrimethylammonium), an amino alcohol that occurs widely in living organisms as a constituent of certain types of phospholipids and in the neurotransmitter acetylcholine. (Gene Ontology, GO_0042426)
Genes: ALDH7A1, CHDH, DMGDH, SLC44A1

## lipopolysaccharide catabolic process
Genes: AOAH

## negative regulation of glucagon secretion
Any process that stops, prevents, or reduces the frequency, rate or extent of the regulated release of glucagon. (Gene Ontology, GO_0070093)
Genes: CRH

## ascending thin limb development
The process whose specific outcome is the progression of an ascending thin limb over time, from its formation to the mature structure. The ascending thin limb is a segment of a nephron tubule lying in the inner medulla that is permeable to ions but not to water and has a simple epithelium; active transepithelial solute transport is absent. (Gene Ontology, GO_0072021)
Genes: PKD1, POU3F3, PRKD2

## chordate pharynx development
Genes: FOXE1

## negative regulation of cardiac muscle contraction
Any process that stops, prevents, or reduces the frequency, rate or extent of cardiac muscle contraction. (Gene Ontology, GO_0055118)
Genes: PIK3CG, ZC3H12A

## negative regulation of myelination
Any process that stops, prevents, or reduces the frequency, rate or extent of the formation of a myelin sheath around nerve axons. (Gene Ontology, GO_0031642)
Genes: EIF2AK3, JAM2, TMEM98, TNFRSF21

## myo-inositol import across plasma membrane
Genes: SLC5A3

## positive regulation of dopamine metabolic process
Any process that activates or increases the frequency, rate or extent of the chemical reactions and pathways involving dopamine. (Gene Ontology, GO_0045964)
Genes: HPRT1, PARK7

## response to triacyl bacterial lipopeptide
Any process that results in a change in state or activity of a cell or an organism (in terms of movement, secretion, enzyme production, gene expression, etc.) as a result of a triacylated bacterial lipopeptide stimulus. (Gene Ontology, GO_0071725)
Genes: NDUFA2, TLR1, TLR2

## spermidine deacetylation
Genes: HDAC10, HDAC6

## regulation of muscle adaptation
Any process that modulates the frequency, rate or extent of muscle adaptation. (Gene Ontology, GO_0043502)
Genes: CAMK2B, CAMK2G, LMCD1

## cellular response to interleukin-18
Any process that results in a change in state or activity of a cell (in terms of movement, secretion, enzyme production, gene expression, etc.) as a result of an interleukin-18 stimulus. (Gene Ontology, GO_0071351)
Genes: AKT1, IL18, IL18R1, IL18RAP, PDGFB, PIK3R1

## regulation of neuromuscular synaptic transmission
Any process that modulates the frequency, rate or extent of neuromuscular synaptic transmission. (Gene Ontology, GO_1900073)
Genes: NLGN1, NRXN1, RAPSN

## oxidative stress-induced premature senescence
A cellular senescence process associated with the dismantling of a cell as a response to oxidative stress, e.g. high levels of reactive oxygen species, such as superoxide anions, hydrogen peroxide, and hydroxyl radicals. (Gene Ontology, GO_0090403)
Genes: BMAL1, PLA2R1, TP53, WNT16

## sphinganine-1-phosphate biosynthetic process
The chemical reactions and pathways resulting in the formation of sphinganine-1-phosphate, the phosphorylated derivative of D-erythro-2-amino-1,3-octadecanediol. (Gene Ontology, GO_0006669)
Genes: SPHK2

## protein urmylation
Covalent attachment of the ubiquitin-like protein URM1 to another protein. (Gene Ontology, GO_0032447)
Genes: MOCS3, URM1

## response to cycloheximide
Any process that results in a change in state or activity of a cell or an organism (in terms of movement, secretion, enzyme production, gene expression, etc.) as a result of a cycloheximide stimulus. Cycloheximide (actidione) is an antibiotic produced by some Streptomyces species which interferes with protein synthesis in eukaryotes. (Gene Ontology, GO_0046898)
Genes: GHR

